Relations of Homo sapiens H2BC12 in curated interaction databases, through Pathway Commons

H2BC12 interacts with ACTC1 (BioGRID) [PMID 30890647]; ADARB1 (BioGRID) [PMID 32433965]; ARAF (BioGRID) [PMID 29777862]; ARHGAP24 (BioGRID) [PMID 36168627]; ARIH2 (BioGRID) [PMID 31253590]; ASXL1 (BioGRID) [PMID 36180891]; ASXL2 (BioGRID) [PMID 36180891]; ASXL3 (BioGRID) [PMID 36180891]; BAG1 (BioGRID) [PMID 34428256]; BRD4 (BioGRID) [PMID 31239290, 32416067]; BTF3 (BioGRID) [PMID 33644029]; CBX3 (BioGRID) [PMID 36129980]; CBX5 (BioGRID) [PMID 36129980]; CBX8 (IntAct) [PMID 26496610]; CCNF (BioGRID) [PMID 33729478]; CD81 (BioGRID) [PMID 23463506]; CDK5RAP2 (BioGRID) [PMID 29162697]; CEP170P1 (IntAct) [PMID 26496610]; CHD1L (IntAct/DIP/BioGRID) [PMID 19666485]; CHD3 (BioGRID) [PMID 28977666]; CHD4 (BioGRID) [PMID 28977666]; CIC (BioGRID) [PMID 29844126]; CIT (BioGRID) [PMID 31586073]; CLK1 (BioGRID) [PMID 26167880]; CRY1 (IntAct) [PMID 23133559].
H2BC12 interacts with CYLD (BioGRID) [PMID 27591049]; DOK2 (IntAct/BioGRID) [PMID 31980649]; DPP4 (BioGRID) [PMID 34709727]; ELK4 (IntAct/BioGRID) [PMID 31980649]; ESR2 (BioGRID) [PMID 29509190]; EZH2 (BioGRID) [PMID 36517590]; FANCD2 (BioGRID) [PMID 31180492]; FBP1 (BioGRID) [PMID 32041737]; FN1 (BioGRID) [PMID 19738201]; FZR1 (BioGRID) [PMID 33306668]; GRB2 (IntAct/BioGRID) [PMID 31980649]; GSK3A (IntAct/BioGRID) [PMID 30824926]; GSK3B (IntAct/BioGRID) [PMID 30824926]; H2AB2 (BioGRID) [PMID 33961781]; H2AB3 (BioGRID) [PMID 33961781]; H2AC11 (BioGRID) [PMID 33961781]; H2AC13 (BioGRID) [PMID 33961781]; H2AC15 (BioGRID) [PMID 33961781]; H2AC16 (BioGRID) [PMID 33961781]; H2AC17 (BioGRID) [PMID 33961781]; H2AC18 (DIP) [PMID 19666485]; H2AC19 (DIP) [PMID 19666485]; H2AC25 (DIP) [PMID 19666485]; H2AC4 (BioGRID) [PMID 27248496, 33961781]; H2AC8 (BioGRID) [PMID 27248496, 33961781].
H2BC12 interacts with H2AX (DIP) [PMID 19666485]; H2AZ1 (DIP) [PMID 19666485]; H2BC3 (DIP/BioGRID) [PMID 19666485, 27248496]; H3-3A (DIP) [PMID 19666485]; H3-3B (DIP) [PMID 19666485]; H3C1 (IntAct) [PMID 31759698]; H3C10 (IntAct) [PMID 31759698]; H3C11 (IntAct) [PMID 31759698]; H3C12 (IntAct) [PMID 31759698]; H3C2 (IntAct) [PMID 31759698]; H3C3 (IntAct) [PMID 31759698]; H3C4 (IntAct) [PMID 31759698]; H3C6 (IntAct) [PMID 31759698]; H3C7 (IntAct) [PMID 31759698]; H3C8 (IntAct) [PMID 31759698]; H4C1 (BioGRID) [PMID 27248496, 30804502]; H4C11 (BioGRID) [PMID 27248496, 30804502]; H4C12 (BioGRID) [PMID 27248496, 30804502]; H4C13 (BioGRID) [PMID 27248496, 30804502]; H4C14 (BioGRID) [PMID 27248496, 30804502]; H4C15 (BioGRID) [PMID 27248496, 30804502]; H4C16 (BioGRID) [PMID 27248496, 30804502]; H4C2 (BioGRID) [PMID 27248496, 30804502]; H4C3 (BioGRID) [PMID 27248496, 30804502]; H4C4 (BioGRID) [PMID 27248496, 30804502].
H2BC12 interacts with H4C5 (BioGRID) [PMID 27248496, 30804502]; H4C6 (BioGRID) [PMID 27248496, 30804502]; H4C8 (BioGRID) [PMID 27248496, 30804502]; H4C9 (BioGRID) [PMID 27248496, 30804502]; HDAC5 (BioGRID) [PMID 21081666]; HDAC6 (BioGRID) [PMID 35676659]; HDGF (IntAct/BioGRID) [PMID 21907836]; HEXIM1 (BioGRID) [PMID 29845934]; HIRA (BioGRID) [PMID 9710638]; HMGN4 (BioGRID) [PMID 33961781]; HNRNPD (BioGRID) [PMID 26318153]; ICAM1 (BioGRID) [PMID 23463506]; IGSF8 (BioGRID) [PMID 23463506]; KAT6A (BioGRID) [PMID 36180891]; KIF11 (IntAct) [PMID 26496610]; KIF14 (BioGRID) [PMID 31586073]; KPNA4 (IntAct) [PMID 22810585]; LARP7 (BioGRID) [PMID 29845934]; LOXL2 (BioGRID) [PMID 31409639]; MALAT1 (BioGRID) [PMID 28973437]; MAP1B (BioGRID) [PMID 35777956]; MAPK7 (IntAct/BioGRID) [PMID 31980649]; MAPT (IntAct) [PMID 35063084]; MBD6 (BioGRID) [PMID 36180891]; MCM2 (BioGRID) [PMID 25963833].
H2BC12 interacts with MCM5 (BioGRID) [PMID 25963833]; MEPCE (BioGRID) [PMID 29845934]; METTL14 (IntAct/BioGRID) [PMID 29507755]; METTL3 (IntAct/BioGRID) [PMID 29507755]; NDN (BioGRID) [PMID 32529326]; NINL (BioGRID) [PMID 26485645]; NUPR1 (BioGRID) [PMID 32780723]; PAK4 (IntAct) [PMID 29100370]; PARP1 (DIP) [PMID 19666485]; PARP2 (DIP) [PMID 19666485]; PHB1 (BioGRID) [PMID 27025967]; PHGDH (BioGRID) [PMID 36147463]; PINK1 (BioGRID) [PMID 31300519]; PPM1G (IntAct/BioGRID) [PMID 28330616]; PRDM13 (IntAct/BioGRID) [PMID 24981860]; PRKCB (IntAct/BioGRID) [PMID 31980649]; PRKCD (IntAct) [PMID 26496610]; PSMD14 (BioGRID) [PMID 30745168]; PXN (BIND) [PMID 15163412]; RBM45 (IntAct/BioGRID) [PMID 26979993]; RC3H1 (BioGRID) [PMID 30209976]; RIOK1 (BioGRID) [PMID 21081503]; RNF31 (BioGRID) [PMID 27545878]; RPA3 (DIP) [PMID 19666485]; SIRT6 (BioGRID) [PMID 34244565].
H2BC12 interacts with SMARCB1 (IntAct) [PMID 31759698]; SPRTN (BioGRID) [PMID 23254330]; SRPK2 (BioGRID) [PMID 26167880]; SUV39H1 (BioGRID) [PMID 36129980]; TES (BioGRID) [PMID 28378594]; TNF (BioGRID) [PMID 27545878]; TRIM33 (BioGRID) [PMID 36261009]; TRIM67 (BioGRID) [PMID 36215168]; UBE3A (IntAct) [PMID 29426014]; VCAM1 (BioGRID) [PMID 19738201]; VCL (BIND) [PMID 15163412]; VIRMA (BioGRID) [PMID 29507755]; WDR76 (BioGRID) [PMID 27248496]; WTAP (IntAct/BioGRID) [PMID 29507755]; XRCC5 (DIP) [PMID 19666485]; XRCC6 (DIP) [PMID 19666485].